Gene set: larynx
Species: Homo sapiens
Database: Harmonizome dataset TISSUES Experimental Tissue Protein Expression Evidence Scores
Description: The modified upper part of the trachea of air-breathing vertebrates that in humans, most other mammals, and a few lower forms contains the vocal cords. (BRENDA Tissue and Enzyme Source Ontology, BTO_0001208)
Set type: tissue
Association: protein-tissue associations by integrating evidence from experimental studies
Measurement: association by data aggregation

Genes (75):
- ALDOA (aldolase, fructose-bisphosphate A)
- ACTA1 (actin alpha 1, skeletal muscle)
- KRT5 (keratin 5)
- KRT17 (keratin 17)
- KRT14 (keratin 14)
- RPL19 (ribosomal protein L19)
- ACTB (actin beta)
- GNAS (GNAS complex locus)
- GAPDH (glyceraldehyde-3-phosphate dehydrogenase)
- RPS11 (ribosomal protein S11)
- YLPM1 (YLP motif containing 1)
- IGHG1 (immunoglobulin heavy constant gamma 1 (G1m marker))
- PRR4 (proline rich 4)
- PRH2 (proline rich protein HaeIII subfamily 2)
- BEND5 (BEN domain containing 5)
- KRT6A (keratin 6A)
- EEF1A1 (eukaryotic translation elongation factor 1 alpha 1)
- FN1 (fibronectin 1)
- KMT5A (lysine methyltransferase 5A)
- TICAM2 (TIR domain containing adaptor molecule 2)
- IGFBP7 (insulin like growth factor binding protein 7)
- CES1 (carboxylesterase 1)
- AP2M1 (adaptor related protein complex 2 subunit mu 1)
- ETNK1 (ethanolamine kinase 1)
- HLA-B (major histocompatibility complex, class I, B)
- TTN (titin)
- CLNS1A (chloride nucleotide-sensitive channel 1A)
- SERP1 (stress associated endoplasmic reticulum protein 1)
- SMARCA5 (SNF2 related chromatin remodeling ATPase 5)
- LYZ (lysozyme)
- GANAB (glucosidase II alpha subunit)
- PHF11 (PHD finger protein 11)
- MYH9 (myosin heavy chain 9)
- MFSD11 (major facilitator superfamily domain containing 11)
- EEF1G (eukaryotic translation elongation factor 1 gamma)
- KRT6C (keratin 6C)
- ZNF207 (zinc finger protein 207)
- KRT6B (keratin 6B)
- MYH2 (myosin heavy chain 2)
- PABPC1 (poly(A) binding protein cytoplasmic 1)
- DES (desmin)
- NACA (nascent polypeptide associated complex subunit alpha)
- SNRNP200 (small nuclear ribonucleoprotein U5 subunit 200)
- SEPTIN7 (septin 7)
- SEC23IP (SEC23 interacting protein)
- GPX3 (glutathione peroxidase 3)
- ARF4 (ARF GTPase 4)
- SPDYE3 (speedy/RINGO cell cycle regulator family member E3)
- MYH1 (myosin heavy chain 1)
- EIF4B (eukaryotic translation initiation factor 4B)
- WASL (WASP like actin nucleation promoting factor)
- ACTG1 (actin gamma 1)
- SEC11A (SEC11 homolog A, signal peptidase complex subunit)
- KRT13 (keratin 13)
- KRT4 (keratin 4)
- SRRM2 (serine/arginine repetitive matrix 2)
- RACK1 (receptor for activated C kinase 1)
- CKAP2 (cytoskeleton associated protein 2)
- RPS20 (ribosomal protein S20)
- PI3 (peptidase inhibitor 3)
- SLC38A2 (solute carrier family 38 member 2)
- DCN (decorin)
- FSTL1 (follistatin like 1)
- OGA (O-GlcNAcase)
- CLU (clusterin)
- C4orf46 (chromosome 4 open reading frame 46)
- HUWE1 (HECT, UBA and WWE domain containing E3 ubiquitin protein ligase 1)
- RAP2A (RAP2A, member of RAS oncogene family)
- CALN1 (calneuron 1)
- GFAP (glial fibrillary acidic protein)
- TNC (tenascin C)
- ATF4 (activating transcription factor 4)
- HLA-C (major histocompatibility complex, class I, C)
- IGHA1 (immunoglobulin heavy constant alpha 1)
- FTL (ferritin light chain)
